# monoamine oxidase activity

Organism: Homo sapiens
Source: Gene Ontology annotations
Aspect: molecular function
Evidence codes: IBA biological aspect of ancestor; IDA direct assay; IEA electronic annotation; IMP mutant phenotype

Catalysis of the reaction: RCH2NHR' + H2O + O2 = RCHO + R'NH2 + H2O2.

Genes annotated directly (3):
- MAOA (monoamine oxidase A): enables, IDA PMID:20493079; IEA; IBA
- RNLS (renalase, FAD dependent amine oxidase): enables, IMP PMID:15841207
- MAOB (monoamine oxidase B): enables, IDA PMID:20493079; IEA; IBA

Further genes annotated to more specific terms (7):
AOC2, DAO, IL4I1, AOC3, VCAM1, AOC1, DDO

Identifier: GO:0097621
Synonyms: amine:oxygen oxidoreductase (deaminating) activity
Parent terms: is a oxidoreductase activity, acting on the CH-NH2 group of donors, oxygen as acceptor
Child terms with annotated genes: primary methylamine oxidase activity (9)
